Organism: Canis lupus familiaris
Source: Gene Ontology annotations
Aspect: biological process
Evidence codes: IEA electronic annotation

Genes annotated directly (1):
- TNNI3K (TNNI3 interacting kinase): involved in, IEA

Further genes annotated to more specific terms (10):
- SCN10A (sodium voltage-gated channel alpha subunit 10)
- GJA5 (gap junction protein alpha 5)
- DSP (desmoplakin)
- DSG2 (desmoglein 2)
- KCNA5 (potassium voltage-gated channel subfamily A member 5)
- SCN5A (sodium voltage-gated channel alpha subunit 5)
- CACNA2D1 (calcium voltage-gated channel auxiliary subunit alpha2delta 1)
- CTNNA3 (catenin alpha 3)
- PKP2 (plakophilin 2)
- DSC2 (desmocollin 2)

GO term: bundle of His cell to Purkinje myocyte communication
The process that mediates interactions between a bundle of His cell and its surroundings that contributes to the process of the bundle of His cell communicating with a Purkinje myocyte in cardiac conduction. Encompasses interactions such as signaling or attachment between one cell and another cell, between a cell and an extracellular matrix, or between a cell and any other aspect of its environment.
Identifier: GO:0086069
Synonyms: bundle of His cardiac muscle cell to Purkinje myocyte communication; ventricular conduction system cell to cell communication
Parent terms: is a cell communication involved in cardiac conduction
Child terms with annotated genes: bundle of His cell to Purkinje myocyte signaling (4); bundle of His cell to Purkinje myocyte communication by electrical coupling (1); bundle of His cell-Purkinje myocyte adhesion involved in cell communication (5)
